Gene list: TBX5 (human)
Species: Homo sapiens
Database: Enrichr library TRANSFAC and JASPAR PWMs
Set type: genes with a predicted binding motif of a transcription factor near the promoter
Resource: http://jaspar.genereg.net/html/DOWNLOAD/

Genes (51):
ALDH3B1, ANKRD36, ANKRD36B, ATP6V1H, BEND7, BMP7, BSND, CASQ1, CBARP, CCDC154, CDKN2C, CHTF18, CLDN9, CTNS, DMKN, DRC1, EEF1A2, ENPP7, FBXL16, IARS1, KRTAP10-3, MARK2, MMAB, MRPL54, NOTO,
NPAS2, NPPA, OBSL1, PARP10, PLCL2, PLEKHG6, PNPLA5, POU6F1, PPP2R5C, RNF8, SEC24B, SETDB2, SLAMF8, SORBS3, SPACA4, SSC5D, TCL1B, TERT, TEX19, TM7SF2, TNFRSF18, TNFRSF19, TPH1, XRCC3, ZNF581,
ZNF587
